Organism: Homo sapiens
Source: Harmonizome dataset KEGG Pathways
Set type: pathway
Association: protein-pathway associations from curated pathways
Measurement: association by literature curation

Genes (73):
- MAPK3 (mitogen-activated protein kinase 3)
- PIK3CB (phosphatidylinositol-4,5-bisphosphate 3-kinase catalytic subunit beta)
- TGFB2 (transforming growth factor beta 2)
- RAC2 (Rac family small GTPase 2)
- VEGFC (vascular endothelial growth factor C)
- NFKB2 (nuclear factor kappa B subunit 2)
- EGFR (epidermal growth factor receptor)
- SMAD3 (SMAD family member 3)
- PIK3R5 (phosphoinositide-3-kinase regulatory subunit 5)
- PIK3R1 (phosphoinositide-3-kinase regulatory subunit 1)
- PGF (placental growth factor)
- IKBKB (inhibitor of nuclear factor kappa B kinase subunit beta)
- VEGFB (vascular endothelial growth factor B)
- CDK6 (cyclin dependent kinase 6)
- ACVR1B (activin A receptor type 1B)
- ARHGEF6 (Rac/Cdc42 guanine nucleotide exchange factor 6)
- VEGFD (vascular endothelial growth factor D)
- RAC1 (Rac family small GTPase 1)
- RALGDS (ral guanine nucleotide dissociation stimulator)
- PLD1 (phospholipase D1)
- RALB (RAS like proto-oncogene B)
- ARAF (A-Raf proto-oncogene, serine/threonine kinase)
- TGFBR1 (transforming growth factor beta receptor 1)
- E2F2 (E2F transcription factor 2)
- MAPK1 (mitogen-activated protein kinase 1)
- RAF1 (Raf-1 proto-oncogene, serine/threonine kinase)
- CDC42 (cell division cycle 42)
- PIK3CG (phosphatidylinositol-4,5-bisphosphate 3-kinase catalytic subunit gamma)
- RAD51 (RAD51 recombinase)
- MAP2K1 (mitogen-activated protein kinase kinase 1)
- RALBP1 (ralA binding protein 1)
- ACVR1C (activin A receptor type 1C)
- STAT1 (signal transducer and activator of transcription 1)
- MAPK8 (mitogen-activated protein kinase 8)
- RALA (RAS like proto-oncogene A)
- STAT3 (signal transducer and activator of transcription 3)
- BAD (BCL2 associated agonist of cell death)
- PIK3R2 (phosphoinositide-3-kinase regulatory subunit 2)
- CHUK (component of inhibitor of nuclear factor kappa B kinase complex)
- AKT3 (AKT serine/threonine kinase 3)
- MAPK10 (mitogen-activated protein kinase 10)
- ERBB2 (erb-b2 receptor tyrosine kinase 2)
- TGFB1 (transforming growth factor beta 1)
- PIK3R3 (phosphoinositide-3-kinase regulatory subunit 3)
- TGFA (transforming growth factor alpha)
- JAK1 (Janus kinase 1)
- E2F1 (E2F transcription factor 1)
- TP53 (tumor protein p53)
- PIK3CD (phosphatidylinositol-4,5-bisphosphate 3-kinase catalytic subunit delta)
- CDKN2A (cyclin dependent kinase inhibitor 2A)
- RAC3 (Rac family small GTPase 3)
- NFKB1 (nuclear factor kappa B subunit 1)
- AKT1 (AKT serine/threonine kinase 1)
- AKT2 (AKT serine/threonine kinase 2)
- IKBKG (inhibitor of nuclear factor kappa B kinase regulatory subunit gamma)
- SMAD4 (SMAD family member 4)
- SMAD2 (SMAD family member 2)
- CCND1 (cyclin D1)
- MAPK9 (mitogen-activated protein kinase 9)
- RB1 (RB transcriptional corepressor 1)
- TGFBR2 (transforming growth factor beta receptor 2)
- TGFB3 (transforming growth factor beta 3)
- BRAF (B-Raf proto-oncogene, serine/threonine kinase)
- KRAS (KRas proto-oncogene, GTPase)
- BRCA2 (BRCA2 DNA repair associated)
- CASP9 (caspase 9)
- EGF (epidermal growth factor)
- CDK4 (cyclin dependent kinase 4)
- E2F3 (E2F transcription factor 3)
- VEGFA (vascular endothelial growth factor A)
- RELA (RELA proto-oncogene, NF-kB subunit)
- PIK3CA (phosphatidylinositol-4,5-bisphosphate 3-kinase catalytic subunit alpha)
- BCL2L1 (BCL2 like 1)

Gene list: pancreatic cancer
A carcinoma that is manifested in cells found in the tissues of the pancreas.. Tumors or cancer of the PANCREAS. Depending on the types of ISLET CELLS present in the tumors, various hormones can be secreted: GLUCAGON from PANCREATIC ALPHA CELLS; INSULIN from PANCREATIC BETA CELLS; and SOMATOSTATIN from the SOMATOSTATIN-SECRETING CELLS. Most are malignant except the insulin-producing tumors (INSULINOMA).|A carcinoma that is located_in cells found in the tissues of the pancreas. (Experimental Factor Ontology, EFO_0002618)
Link: http://www.genome.jp/kegg/pathway/hsa/hsa05212.html
